Organism: Rattus norvegicus
Source: Rat Genome Database disease ontology annotations
Evidence codes: ISO sequence orthology

Genes annotated directly (1):
- Sdhd (succinate dehydrogenase complex subunit D): ISO from ClinVar PMID:11391796

Disease: Paragangliomas with Sensorineural Hearing Loss
Identifier: DOID:9006360
Synonyms: Paragangliomas 1, with or without deafness; PARAGANGLIOMAS 1 WITH SENSORINEURAL HEARING LOSS
Parent terms: is a pheochromocytoma/paraganglioma syndrome 1; is a sensorineural hearing loss
